Gene set: transcription
Species: Homo sapiens
Database: Harmonizome dataset GeneRIF Biological Term Annotations
Description: The cellular synthesis of RNA on a template of DNA. (Gene Ontology, GO_0006351)
Set type: biological term
Association: gene-biological term associations from literature-supported statements describing functions of genes
Measurement: association by literature curation

Genes (3006):
A4GALT, AATF, ABCA1, ABCA2, ABCA6, ABCB1, ABCB11, ABCB4, ABCC2, ABCC3, ABCC4, ABCC6, ABCC8, ABCG1, ABCG2, ABCG5, ABL1, ABO, ABRA, ABRAXAS2, ACACA, ACACB, ACE, ACIN1, ACKR3,
ACO2, ACOT13, ACOT8, ACSL3, ACSL5, ACSS2, ACTA2, ACTB, ACTG1, ACTN4, ACVRL1, ADA, ADAM10, ADAM17, ADAM9, ADAMTS1, ADAMTS17, ADAMTS4, ADAMTS5, ADCY1, ADCY3, ADCY6, ADCY8, ADGRE1, ADGRE3,
ADGRG1, ADH1A, ADH1C, ADH5, ADIPOQ, ADIPOR1, ADIPOR2, ADIRF, ADNP, ADORA2A, ADORA3, ADRB2, ADRM1, AFAP1L1, AFAP1L2, AFF4, AFG3L1P, AFP, AGAP2, AGER, AGO1, AGT, AGTR1, AHR, AHSG,
AICDA, AIP, AIRE, AK4, AK6, AKAP1, AKAP6, AKAP7, AKR1B1, AKR1C3, AKT1, AKT2, ALAS1, ALAS2, ALB, ALCAM, ALDOA, ALK, ALKBH2, ALMS1, ALOX12, ALOX15, ALOX5, ALOX5AP, ALYREF,
AMBN, AMER1, ANG, ANGPT1, ANGPT2, ANGPTL4, ANK1, ANKRD6, ANP32A, ANPEP, ANXA2P2, ANXA4, ANXA7, APBA3, APBB1, APBB1IP, APC, APEX1, APLP2, APOA1, APOA2, APOA4, APOA5, APOB, APOBEC3A,
APOBEC3C, APOBEC3G, APOBEC3H, APOBR, APOC2, APOC3, APOC4, APOM, APP, APPL1, APPL2, APRG1, AQP1, AQP5, AR, ARAF, AREG, ARF4, ARGLU1, ARHGAP36, ARHGEF2, ARID1A, ARID2, ARID3A, ARID4A,
ARIH2, ARL6IP5, ARNT, ARRB1, ASAH1, ASAH2, ASB2, ASCL1, ASCL2, ASF1A, ASF1B, ASGR1, ASH1L, ASNS, ASS1, ATF1, ATF2, ATF3, ATF4, ATF5, ATF6, ATF7, ATF7IP, ATM, ATOH1,
ATOX1, ATP1A3, ATP1A4, ATP2C1, ATP4A, ATP5IF1, ATP6AP2, ATP6V0C, ATR, ATRX, ATXN1, ATXN1L, ATXN2, ATXN3, ATXN7, AURKA, AURKB, AXIN1, AXL, B3GALT5, B3GAT1, B4GALT2, B4GALT5, BAALC, BACE1,
BACH1, BACH2, BAD, BAG1, BAG3, BAMBI, BANF1, BANP, BAP1, BASP1, BATF, BAX, BAZ1B, BBC3, BCAR1, BCAR4, BCL11A, BCL11B, BCL2, BCL2A1, BCL2L1, BCL2L11, BCL2L12, BCL2L14, BCL3,
BCL6, BCL9, BCLAF1, BCOR, BCR, BDNF, BDP1, BEND3, BEST1, BGLAP, BGN, BHLHA15, BHLHE40, BHLHE41, BHMT, BICDL1, BIRC2, BIRC3, BIRC5, BLK, BLM, BLVRA, BMAL1, BMAL2, BMF,
BMI1, BMP2, BMP4, BMP7, BMPR2, BMX, BNC1, BNC2, BNIP3, BOLL, BPIFA1, BRAF, BRCA1, BRCA2, BRD2, BRD4, BRD7, BRF1, BRF2, BRINP1, BRIP1, BRMS1, BSCL2, BSG, BTF3,
BTK, BUB1, BZW1, C1QA, C1QB, C1QBP, C1QC, C6orf89, C7, CA9, CACNA1A, CACNA2D1, CACNB3, CADM1, CALCOCO1, CALM1, CALR, CAMK1, CAMK1G, CAMK2D, CAMK4, CAMKMT, CAMP, CAMTA1, CAPN1,
CAPRIN1, CARD11, CARM1, CASK, CASP1, CASP2, CASP3, CASP7, CASP8, CASP8AP2, CASP9, CAST, CASZ1, CAV1, CAVIN3, CBFA2T3, CBFB, CBX1, CBX2, CBX3, CBX5, CBX7, CCDC85B, CCK, CCL11,
CCL13, CCL15, CCL18, CCL19, CCL2, CCL20, CCL23, CCL25, CCL26, CCL3, CCL4, CCL5, CCN1, CCN2, CCN3, CCNA1, CCNA2, CCNB1, CCND1, CCND2, CCND3, CCNE1, CCNE2, CCNG2, CCNK,
CCNL2, CCNT1, CCNT2, CCR1, CCR3, CCR5, CCR7, CD14, CD151, CD177, CD1D, CD209, CD247, CD274, CD28, CD36, CD38, CD3G, CD4, CD40, CD40LG, CD44, CD5, CD6, CD63,
CD79B, CD80, CD82, CD86, CD8A, CD8B, CD99, CDA, CDC25A, CDC42, CDC6, CDC73, CDCA3, CDCA7, CDCP1, CDH1, CDH2, CDH5, CDH6, CDHR5, CDK1, CDK2, CDK3, CDK4, CDK5,
CDK6, CDK7, CDK8, CDK9, CDKN1A, CDKN1B, CDKN1C, CDKN2A, CDKN2B, CDKN2D, CDKN3, CDO1, CDX1, CDX2, CDX4, CDYL, CEACAM1, CEBPA, CEBPB, CEBPD, CEBPE, CEBPG, CECR7, CELF1, CENPH,
CENPW, CEP131, CEP290, CEP63, CERS2, CERS6, CFAP74, CFLAR, CFTR, CGA, CGB1, CGB2, CGB5, CGRRF1, CHAF1A, CHAT, CHD4, CHD8, CHEK1, CHEK2, CHGA, CHGB, CHORDC1, CHRM3, CHRNA1,
CHRNA4, CHRNA7, CHRNB2, CHST6, CHUK, CIC, CIDEB, CIDEC, CIITA, CITED1, CITED2, CKAP2, CKS1B, CLDN1, CLDN3, CLEC4G, CLOCK, CLSPN, CLSTN1, CMTM1, CMTM2, CNBP, CNOT1, CNR1, CNR2,
CNTN1, COCH, COIL, COL10A1, COL11A1, COL11A2, COL18A1, COL1A1, COL1A2, COL2A1, COL3A1, COL4A1, COPS5, COPS6, CORO1A, COX4I1, COX4I2, COX7A1, CPAP, CPD, CPM, CPT1A, CR2, CRABP2, CRBN,
CREB1, CREB3, CREB3L1, CREB3L2, CREB3L3, CREBBP, CREBZF, CREM, CRH, CRHR1, CRHR2, CRIP2, CRISP2, CRISP3, CRMP1, CRP, CRTC1, CRTC2, CRTC3, CRX, CRY1, CRY2, CRYAB, CRYBG1, CSF1,
CSF1R, CSF2, CSF3, CSK, CSNK1A1, CSNK1E, CSNK2A1, CSNK2A2, CSRP3, CTBP1, CTBP2, CTCF, CTCFL, CTDP1, CTDSP2, CTF1, CTH, CTLA4, CTNNA1, CTNNA3, CTNNB1, CTNNBIP1, CTNNBL1, CTNND1, CTNND2,
CTR9, CTSB, CTSK, CTSL, CUL2, CUX1, CX3CL1, CX3CR1, CXADR, CXCL1, CXCL10, CXCL12, CXCL6, CXCL8, CXCL9, CXCR1, CXCR4, CYB5A, CYBA, CYBB, CYLD, CYP11A1, CYP11B1, CYP11B2, CYP17A1,
CYP19A1, CYP1A1, CYP1B1, CYP21A2, CYP24A1, CYP2A6, CYP2C19, CYP2C9, CYP2D6, CYP2E1, CYP3A4, CYP3A5, CYP4F2, CYP51A1, CYP7A1, CYP8B1, CYRIB, CYSLTR1, CYSLTR2, DACH1, DAG1, DAPK2, DAPK3, DAXX, DAZ1,
DAZL, DBF4, DBH, DCK, DCLK1, DCLRE1C, DCN, DCSTAMP, DCT, DCUN1D1, DDB1, DDB2, DDIT3, DDIT4, DDR1, DDT, DDX17, DDX39B, DDX3X, DDX5, DDX54, DEAF1, DEDD, DEDD2, DEFA1,
DEFB4A, DEK, DELEC1, DEPDC1, DEPP1, DFFA, DGCR8, DGKQ, DGKZ, DHFR, DHH, DHRS2, DHX32, DHX33, DHX9, DIABLO, DIAPH1, DICER1, DIDO1, DIO2, DIO3, DISC1, DKK1, DKK2, DLG1,
DLK1, DLL1, DLX3, DLX4, DLX5, DLX6, DMPK, DNAAF4, DNAJB4, DNAJC10, DNAJC24, DNAL1, DNMT1, DNMT3A, DNMT3B, DNTTIP1, DOCK2, DOT1L, DPP3, DPP4, DPYD, DR1, DRAP1, DRD2, DRD3,
DRD4, DRG2, DROSHA, DSC2, DSCR4, DSG1, DSG4, DUOX2, DUOXA2, DUSP1, DUSP10, DUSP2, DUSP3, DUX4L1, DVL1, DVL2, DYRK1A, DYRK1B, DYSF, DYT7, DZIP1, E2F1, E2F2, E2F3, E2F4,
E2F5, E2F6, E2F7, E2F8, EAF1, EAF2, EAPP, EBF1, EBF2, ECT2, EDN1, EDRF1, EED, EEF1A1, EFEMP1, EFNA2, EGF, EGFR, EGLN1, EGR1, EGR2, EGR3, EHF, EHMT2, EID2B,
EID3, EIF1AX, EIF2A, EIF2AK2, EIF2AK3, EIF2AK4, EIF4A2, EIF4E, EIF4EBP1, EIF4G1, EIF4G2, EIF6, ELAVL1, ELF1, ELF2, ELF3, ELF4, ELK1, ELL, ELL2, ELOA, ELP3, ELP5, EMD, EMP2,
EMSY, EMX2, EN1, ENG, ENO1, ENPP2, EOMES, EP300, EP400, EPAS1, EPB41, EPB41L3, EPCAM, EPHA4, EPHB4, EPHX1, EPHX2, EPM2AIP1, EPO, EPOR, ERBB2, ERBB3, ERBB4, ERBIN, ERCC2,
ERCC3, ERCC4, ERCC5, ERCC6, ERCC8, EREG, ERF, ERG, ERH, ERN1, ERP29, ERRFI1, ERVW-1, ESCO1, ESCO2, ESF1, ESM1, ESR1, ESR2, ESRP1, ESRRA, ESRRB, ESRRG, ESX1, ETS1,
ETS2, ETV1, ETV3, ETV4, ETV5, ETV6, EWSR1, EXT1, EZH2, EZR, F11, F12, F2, F2R, F2RL1, F3, F7, F8, F9, FAAH, FABP1, FABP4, FABP6, FABP7, FADS2,
FALEC, FAS, FASLG, FASN, FBN1, FBP1, FBXO25, FBXO28, FBXO3, FBXO32, FBXO5, FBXW7, FCER1A, FCER2, FCGR1A, FDPS, FDX1, FECH, FER, FES, FEZF1, FEZF2, FGF1, FGF19, FGF2,
FGF21, FGF23, FGF4, FGFBP1, FGFR1, FGFR2, FGFR3, FGL2, FHIT, FHL2, FHL3, FHL5, FHOD1, FKBP5, FKBP8, FLG, FLI1, FLII, FLNA, FLNB, FLT1, FLT3, FLT4, FMNL2, FMO3,
FMR1, FOS, FOSB, FOSL1, FOSL2, FOXA1, FOXA2, FOXC1, FOXC2, FOXD1, FOXD2, FOXE1, FOXE3, FOXF1, FOXG1, FOXJ1, FOXL2, FOXM1, FOXO1, FOXO3, FOXO4, FOXP1, FOXP2, FOXP3, FOXQ1,
FPR2, FSBP, FSCN1, FSHB, FSHMD1A, FSHR, FST, FSTL3, FTH1, FTL, FTMT, FTO, FUBP1, FURIN, FUS, FUSE, FUT1, FUT2, FUT3, FUT6, FUT8, FXN, FXYD2, FYN, FZD6,
G3BP1, G6PC1, G6PC2, G6PD, GABPA, GABPB1, GADD45A, GADD45B, GAP43, GAPDH, GART, GAS2L1, GAS6, GAST, GATA1, GATA2, GATA3, GATA4, GATA6, GCGR, GCH1, GCK, GCLC, GCLM, GCM1,
GCM2, GCNT1, GCSAM, GDE1, GDF11, GDF15, GDF5, GDF7, GDF9, GDNF, GEMIN2, GFAP, GFER, GFI1, GFI1B, GGTA1P, GH1, GHR, GHRH, GHRL, GINS1, GINS3, GIPR, GJA1, GJB1,
GJB2, GLA, GLI1, GLI2, GLIS1, GLIS2, GLMP, GLTP, GMCL1, GMEB1, GMEB2, GMNN, GNA11, GNA13, GNAI1, GNAI2, GNAQ, GNAZ, GNB1, GNG3, GNMT, GNRH1, GNRH2, GNRHR, GOLIM4,
GOLM1, GON4L, GP6, GPA33, GPER1, GPI, GPN1, GPNMB, GPS2, GPX4, GRB2, GREB1, GRHL2, GRHL3, GRK3, GRK4, GRM1, GRN, GRPR, GSDMB, GSK3A, GSK3B, GSN, GSTA1, GSTP1,
GTF2A1, GTF2A2, GTF2B, GTF2E1, GTF2E2, GTF2F1, GTF2F2, GTF2F2P1, GTF2H1, GTF2H2, GTF2H4, GTF2H5, GTF2I, GTF2IRD1, GTF3C1, GTF3C2, GZMB, H1-2, H1-4, H19, H2AX, H2AZ1, H2BC21, H3-3A, H3-4,
H4C16, HAMP, HAND2, HAS1, HAS2, HAS2-AS1, HAT1, HAVCR2, HBA1, HBA2, HBB, HBD, HBE1, HBG1, HBG2, HBP1, HBS1L, HBZ, HCFC1, HCK, HCRT, HDAC1, HDAC10, HDAC2, HDAC3,
HDAC4, HDAC5, HDAC7, HDAC8, HDAC9, HDGF, HEMGN, HERC2, HERPUD1, HES1, HES3, HES5, HES6, HESX1, HEXIM1, HEXIM2, HEY1, HGF, HHEX, HHIP, HIC1, HIF1A, HIF1AN, HIF3A, HINFP,
HINT1, HIP1, HIPK2, HIVEP3, HK1, HK2, HLA-A, HLA-B, HLA-E, HLA-G, HLF, HLTF, HLX, HMGA1, HMGA2, HMGB1, HMGB2, HMGCR, HMGN1, HMGN5, HMMR, HMOX1, HNF1A, HNF1B, HNF4A,
HNF4G, HNRNPA1, HNRNPA2B1, HNRNPD, HNRNPH1, HNRNPK, HNRNPL, HNRNPM, HNRNPR, HNRNPU, HOTAIR, HOXA1, HOXA10, HOXA13, HOXA9, HOXA@, HOXB1, HOXB13, HOXB2, HOXB3, HOXB6, HOXB7, HOXC11, HOXC4, HOXC6,
HOXC9, HP, HPBP, HPCA, HPGD, HPRT1, HPSE, HPSE2, HR, HRAS, HRH1, HRH4, HS1BP3, HSD11B1, HSD11B2, HSD17B1, HSD17B10, HSD17B11, HSD17B7, HSD17B8, HSD3B2, HSF1, HSF2, HSF4, HSP90AA1,
HSP90AB1, HSP90B1, HSPA1A, HSPA1B, HSPA4, HSPA5, HSPA6, HSPA8, HSPB1, HSPD1, HTATIP2, HTATSF1, HTR1D, HTRA2, HTRA3, HTT, HYAL1, IBSP, IBTK, ICA1, ICAM1, ICAM3, ID1, ID2, ID3,
ID4, IDE, IDH2, IDO1, IFI27, IFI35, IFIH1, IFIT3, IFN1@, IFNA1, IFNA2, IFNAR2, IFNB1, IFNG, IFNG-AS1, IFNGR1, IFNL4, IFRD1, IFT57, IGF1, IGF1R, IGF2, IGFBP1, IGFBP2, IGFBP3,
IGFBP5, IGFBP6, IGH, IKBKB, IKBKE, IKBKG, IKZF1, IKZF3, IL10, IL11, IL12A, IL12B, IL12RB2, IL13, IL15, IL16, IL17A, IL18, IL19, IL1A, IL1B, IL1RN, IL2, IL21, IL22,
IL23A, IL24, IL25, IL27, IL2RA, IL2RG, IL3, IL33, IL33R, IL36G, IL4, IL5, IL6, IL6R, IL6ST, IL7, IL7R, IL9, IL9R, ILF2, ILF3, ILK, ING2, ING3, ING4,
INHA, INHBA, INHBB, INO80, INO80C, INPP5B, INPPL1, INS, INSIG1, INSIG2, INSL3, INSM1, INSR, IPO7, IRAK1, IRAK2, IRAK4, IRF1, IRF2, IRF2BP2, IRF3, IRF4, IRF5, IRF6, IRF7,
IRF8, IRF9, IRS2, ISL1, ISX, ITCH, ITGA11, ITGA2B, ITGA3, ITGA5, ITGA6, ITGAE, ITGAM, ITGAV, ITGB3, ITGB4, ITGB8, ITPR2, IVL, JAK1, JAK2, JDP2, JMJD6, JUN, JUNB,
JUND, JUP, KARS1, KAT2A, KAT2B, KAT5, KAT6A, KAT7, KCNIP3, KCNJ2, KCNK2, KCNQ1, KCNQ1OT1, KCTD10, KDELR1, KDM1A, KDM1B, KDM2A, KDM2B, KDM3A, KDM4A, KDM4B, KDM4C, KDM5A, KDM5B,
KDM6A, KDM6B, KDR, KEAP1, KHDRBS1, KIAA1549, KIF23, KIR2DL4, KIR2DL5A, KIR3DL1, KIRREL2, KISS1, KIT, KITLG, KLF1, KLF10, KLF11, KLF13, KLF14, KLF15, KLF16, KLF17, KLF2, KLF4, KLF5,
KLF6, KLF8, KLF9, KLK1, KLK3, KLK4, KLKP1, KLLN, KLRB1, KLRK1, KMT2A, KMT2D, KMT2E, KMT5A, KNG1, KPNA2, KRAS, KRT16, KRT18, KRT19, KRT20, KRT7, LAMA1, LAMA3, LAMTOR5,
LARP7, LATS1, LATS2, LCMT2, LCN2, LCOR, LCP2, LCT, LDB1, LDB2, LDHA, LDHC, LDLR, LEF1, LEMD3, LEP, LGALS1, LGALS3, LGALS3BP, LHB, LHCGR, LHX1, LHX2, LHX3, LIF,
LIN28A, LINC00467, LINC01602, LINC01963, LIPE, LITAF, LMAN1, LMBR1, LMNA, LMNB1, LMO2, LMO4, LMX1B, LORICRIN, LOXL2, LPIN1, LPL, LPP, LRAT, LRIF1, LRIG1, LRIG3, LRP1, LRP6, LRPPRC,
LRRC4, LRRC8D, LST1, LTB4R2, LTF, LUZP4, LYAR, LYL1, MACROH2A1, MAF, MAF1, MAFA, MAFB, MAFF, MAFG, MAFK, MAGEA1, MAGEA3, MAGED1, MAML1, MAP2, MAP2K1, MAP2K4, MAP2K7, MAP3K10,
MAP3K14, MAP3K20, MAP4, MAP4K1, MAPK1, MAPK12, MAPK14, MAPK3, MAPK7, MAPK8, MAPK8IP1, MAPK9, MAPRE1, MAPT, MAT1A, MAT2A, MAX, MAZ, MBD2, MBD3, MBNL1, MBTPS2, MC1R, MC2R, MC4R,
MCHR1, MCL1, MCM10, MCM2, MCM3AP, MCM5, MCM7, MCM9, MCRS1, MCTS1, MDFIC, MDK, MDM2, MDM4, ME1, MECOM, MECP2, MED1, MED12, MED14, MED19, MED23, MED25, MED26, MED30,
MED8, MEF2A, MEF2C, MEF2D, MEIS1, MEN1, MEPCE, MESP1, MET, MFGE8, MFN2, MGC16025, MGMT, MGP, MGST1, MIA, MICA, MICB, MIF, MIP, MIR101-1, MIR101-2, MIR106B, MIR10A, MIR124-1,
MIR125B1, MIR126, MIR132, MIR137, MIR138-1, MIR140, MIR141, MIR142, MIR143, MIR145, MIR146A, MIR146B, MIR155, MIR15A, MIR16-1, MIR17, MIR17HG, MIR181C, MIR182, MIR190A, MIR192, MIR195, MIR199B, MIR200A, MIR200B,
MIR200C, MIR20A, MIR21, MIR22, MIR223, MIR26B, MIR30C1, MIR31, MIR320A, MIR335, MIR33A, MIR346, MIR34A, MIR372, MIR373, MIR378A, MIR381, MIR495, MIR499A, MIR519B, MIR520A, MIR590, MIR663A, MIR675, MIR7-1,
MIR7-2, MIR7-3, MIR9-2, MIR939, MIR96, MIRLET7A1, MIRLET7A2, MITF, MKI67, MKRN1, MKX, MLANA, MLH1, MLLT10, MLLT3, MLXIP, MLXIPL, MME, MMP1, MMP13, MMP14, MMP16, MMP17, MMP2, MMP28,
MMP3, MMP7, MMP9, MMS19, MNX1, MOK, MORC3, MOV10, MPG, MPL, MPLKIP, MRE11, MRFAP1, MRM3, MRPL12, MRTFA, MRTFB, MS4A2, MSRA, MST1R, MSX2, MT-ND1, MT-ND5, MT1G, MT2A,
MTA1, MTA2, MTA3, MTBP, MTDH, MTERF1, MTF1, MTHFR, MTOR, MTSS1, MTTP, MUC1, MUC2, MUC4, MUC5AC, MUC6, MUC7, MUCL1, MVP, MX1, MXD1, MXRA8, MYB, MYBBP1A, MYBL2,
MYBPC3, MYC, MYCN, MYCT1, MYD88, MYF5, MYF6, MYH7B, MYLK, MYLK3, MYO1C, MYO6, MYOC, MYOCD, MYOD1, MYOG, MYRF, MZF1, NAA10, NAA35, NAB1, NAB2, NACA, NACC1, NAGS,
NAMPT, NANOG, NANOGP8, NAP1L1, NAPSA, NAT1, NBN, NCAM1, NCF1, NCF2, NCF4, NCOA1, NCOA2, NCOA3, NCOA6, NCOR1, NCOR2, NCR1, NCR3, NDC80, NDRG1, NDUFA13, NEAT1, NEDD4L, NEDD8,
NEDD9, NEIL1, NEIL2, NEIL3, NELFA, NELFB, NELFCD, NELFE, NELL1, NEO1, NEU3, NEUROD1, NEWENTRY, NF1, NFAT5, NFATC1, NFATC2, NFATC3, NFATC4, NFE2, NFE2L1, NFE2L2, NFIA, NFIB, NFIC,
NFIL3, NFKB1, NFKB2, NFKBIA, NFKBIB, NFKBIZ, NFX1, NFYA, NFYB, NFYC, NGB, NGF, NGFR, NHEJ1, NIPBL, NKRF, NKX2-1, NKX2-2, NKX2-5, NKX2-6, NKX2-8, NKX3-1, NKX6-1, NLRC3, NLRC4,
NLRC5, NME1, NME5, NNMT, NOC2L, NOCT, NOD1, NOD2, NODAL, NOLC1, NONO, NOP53, NOS1, NOS1AP, NOS2, NOS3, NOSTRIN, NOTCH1, NOTCH3, NOX1, NOX4, NOX5, NPAS3, NPAT, NPC1,
NPC1L1, NPHS1, NPHS2, NPM1, NPM3, NPPC, NPR1, NPRL3, NPY, NPY2R, NQO1, NQO2, NR0B1, NR0B2, NR1D2, NR1H2, NR1H3, NR1H4, NR1I2, NR1I3, NR2C1, NR2C2, NR2E1, NR2F1, NR2F2,
NR2F6, NR3C1, NR3C2, NR4A1, NR4A2, NR4A3, NR5A1, NR5A2, NR6A1, NRBP1, NRCAM, NRF1, NRG1, NRG2, NRG3, NRIP1, NRL, NRP1, NRTN, NSD2, NSMF, NTRK1, NTRK2, NTS, NUCB2,
NUCLEOLIN, NUFIP1, NUMB, NUP153, NUP214, NUP88, NUP98, NUPR1, OAS1, OCLN, ODC1, OGT, OLIG1, OLIG2, OLR1, ONECUT1, ONECUT2, OPRD1, OPRM1, ORAI1, ORC1, ORC6, ORMDL3, OSCAR, OSM,
OTC, OTUB1, OTX2, OXTR, P2RX1, P2RX4, P2RX7, P2RY14, P4HTM, PA2G4, PAAF1, PADI4, PAF1, PAFAH1B1, PAGR1, PAK1, PAK2, PANK1, PARG, PARK7, PARP1, PARP14, PARP15, PATZ1, PAWR,
PAX2, PAX3, PAX4, PAX5, PAX6, PAX8, PAX9, PAXIP1, PBX1, PCAT4, PCBD1, PCBP1, PCDH10, PCDH15, PCK1, PCK2, PCMT1, PCNA, PCSK9, PCTP, PDCD4, PDCD5, PDE5A, PDE6B, PDF,
PDGFA, PDGFB, PDGFD, PDGFRA, PDGFRB, PDGFRL, PDHA2, PDIA3, PDIA6, PDLIM2, PDLIM7, PDPN, PDX1, PDYN, PEBP1, PECAM1, PEDS1, PELI1, PELP1, PEMT, PER1, PER2, PER3, PEX11A, PF4,
PFDN5, PFKFB3, PFKP, PFN1, PGF, PGK1, PGR, PHB1, PHB2, PHEX, PHF11, PHF2, PHF6, PHF8, PHLDA2, PHOX2A, PHOX2B, PIAS1, PIAS2, PIAS3, PIAS4, PIGF, PIGM, PIGR, PIH1D1,
PIK3C3, PIK3CG, PIKFYVE, PIM1, PIM2, PIN1, PINK1, PINX1, PIR, PITX1, PITX2, PJA1, PKD1, PKD2, PKHD1, PKIB, PKM, PKNOX1, PKNOX2, PLA2G4A, PLA2R1, PLAG1, PLAT, PLAU, PLAUR,
PLCG1, PLD1, PLD2, PLIN1, PLIN2, PLK1, PLK2, PLK4, PLPP5, PLSCR1, PLTP, PML, PNMT, PNN, PNPLA2, PNPLA3, PNRC1, POLB, POLG, POLH, POLK, POLR1A, POLR1B, POLR1E, POLR1G,
POLR1H, POLR2A, POLR2B, POLR2K, POLR3H, POLR3K, POLRMT, POMC, PON2, POR, POSTN, POT1, POU1F1, POU2AF1, POU2F1, POU2F2, POU2F3, POU3F2, POU3F3, POU4F1, POU4F2, POU4F3, POU5F1, POU6F1, PPARA,
PPARD, PPARG, PPARGC1A, PPBP, PPIA, PPIB, PPIE, PPM1A, PPM1B, PPM1D, PPP1CA, PPP1CC, PPP1R13B, PPP1R13L, PPP2CA, PPP2CB, PPP2R1A, PPP2R5A, PPP3CA, PPP3CB, PPP3R1, PPRC1, PRC1, PRDM1, PRDM14,
PRDM5, PRDX1, PRDX3, PRDX5, PREB, PREPL, PREX1, PRF1, PRG2, PRICKLE1, PRKAA1, PRKAA2, PRKAB1, PRKACA, PRKACB, PRKAR1B, PRKCA, PRKCB, PRKCD, PRKCE, PRKCQ, PRKCZ, PRKD1, PRKDC, PRKG1,
PRKN, PRKRA, PRKX, PRL, PRLR, PRMT1, PRMT5, PRMT6, PRNP, PROC, PROM1, PROP1, PROS1, PROX1, PRPF31, PRPF40A, PRRX2, PRSS21, PRSS3, PRTN3, PSAP, PSCA, PSEN1, PSEN2, PSENEN,
PSIP1, PSMB1, PSMB5, PSMB9, PSMC3IP, PSMC5, PSMD10, PSTPIP1, PTBP2, PTEN, PTENP1, PTER, PTGDR, PTGER2, PTGER4, PTGES, PTGES2, PTGFR, PTGS2, PTH, PTH1R, PTHLH, PTK2, PTK2B, PTK6,
PTMA, PTN, PTPN1, PTPN11, PTPN13, PTPN2, PTPN22, PTPN6, PTPRC, PTPRJ, PTPRK, PTPRO, PTPRT, PTPRZ1, PTTG1, PTX3, PUF60, PURA, PXN, PYCARD, PYGO1, RAB1B, RAB20, RAB26, RAB3D,
RAB6C, RABEP2, RAC1, RAC2, RACGAP1, RACK1, RAD21, RAD50, RAD51, RAD52, RAD9B, RAE1, RAG1, RAG2, RAI1, RALA, RAN, RANBP9, RAP2C, RAPGEF4, RARA, RARB, RARG, RASA1, RASD1,
RASSF1, RASSF2, RAX, RB1, RBAK, RBCK1, RBL1, RBL2, RBM10, RBM17, RBM4, RBM5, RBM8A, RBPJ, RCAN1, RCOR1, RD3, RECQL, RECQL5, REG4, REL, RELA, RELB, REN, REST,
RET, RETN, RFC1, RFX1, RFX2, RFX3, RFX4, RFX5, RFX6, RFX7, RFXAP, RGCC, RGS13, RGS19, RGS3, RGS4, RHBDD3, RHD, RHEB, RHEBL1, RHOA, RHOB, RHOC, RHOH, RIGI,
RMRP, RMST, RN7SK, RNASE2, RNASE4, RNASEL, RNF111, RNF114, RNF125, RNF14, RNF2, RNF20, RNF25, RNF31, RNF4, RNF8, RNU2-1, ROBO4, ROCK1, RORA, RORB, RORC, RPA1, RPAP2, RPL11,
RPL12, RPL19, RPRD1B, RPS19, RPS19BP1, RPS3, RPS6KA1, RPS6KA3, RPS6KA5, RPS6KA6, RPS6KB1, RPTOR, RRAD, RRAS, RREB1, RRM2, RRM2B, RRN3, RRP1B, RTN4, RTRAF, RUNX1, RUNX1T1, RUNX2, RUNX3,
RUVBL1, RUVBL2, RXFP1, RXRA, RXRB, RYBP, S100A2, S100A4, S100A6, S100A7, S100B, S1PR1, S1PR3, SAA1, SAFB, SALL2, SALL4, SAMD11, SAMHD1, SAP30, SAP30BP, SART3, SAT1, SATB1, SATB2,
SBSN, SCARB1, SCARF1, SCARNA2, SCD, SCG2, SCGB3A2, SCGN, SCN5A, SCNN1A, SCNN1B, SCNN1G, SCT, SCYL1, SDC3, SDHB, SEC61A1, SELE, SELENOW, SELL, SELP, SEMA3A, SEMA3E, SEMA3F, SEMA4D,
SENP1, SEPTIN4, SERPINA1, SERPINA3, SERPINB2, SERPINE1, SERTAD1, SERTAD3, SET, SETD1A, SETD2, SETD6, SETD7, SETP14, SETX, SF1, SF3B1, SFMBT1, SFN, SFPQ, SFRP2, SFTPA1, SFTPA2, SFTPB, SFTPC,
SFTPD, SGCE, SGK1, SGK3, SGPL1, SH3BP2, SHBG, SHC1, SHH, SHOX, SI, SIGLEC11, SIK1, SIK2, SIN3A, SIRT1, SIRT2, SIRT7, SIX3, SIX5, SKAP1, SKIL, SKP2, SLAMF1, SLBP,
SLC10A1, SLC11A1, SLC12A6, SLC15A1, SLC16A1, SLC16A4, SLC16A7, SLC18A2, SLC18A3, SLC19A1, SLC22A1, SLC22A3, SLC22A6, SLC23A2, SLC25A10, SLC25A5, SLC26A3, SLC26A8, SLC29A1, SLC2A1, SLC2A10, SLC2A2, SLC2A3, SLC2A4, SLC2A4RG,
SLC30A10, SLC30A8, SLC38A2, SLC38A3, SLC39A1, SLC39A4, SLC40A1, SLC47A1, SLC48A1, SLC4A2, SLC52A1, SLC5A5, SLC5A7, SLC5A8, SLC6A3, SLC6A4, SLC7A11, SLC9A1, SLC9A2, SLC9A3, SLC9A8, SLC9A9, SLCO1B3, SLCO2B1, SLCO3A1,
SLPI, SLU7, SLX4IP, SMAD1, SMAD2, SMAD3, SMAD4, SMAD6, SMAD7, SMARCA2, SMARCA4, SMARCA5, SMARCB1, SMARCD3, SMC1A, SMC2, SMG1, SMN1, SMO, SMURF2, SMYD3, SNAI1, SNAI2, SNAP23, SNAPC1,
SNAPC2, SNAPC4, SNCA, SNCB, SNCG, SND1, SNF8, SNIP1, SNRNP70, SNRPN, SNURF, SNW1, SOAT2, SOCS1, SOCS2, SOCS3, SOD1, SOD2, SOD3, SORBS3, SORL1, SORT1, SOX10, SOX11, SOX17,
SOX18, SOX2, SOX3, SOX4, SOX5, SOX6, SOX9, SP1, SP100, SP110, SP3, SP4, SP5, SP7, SP8, SPA17, SPA17P1, SPAG8, SPAM1, SPATA18, SPDEF, SPECC1, SPEN, SPHK1, SPI1,
SPIB, SPINK1, SPN, SPP1, SPP2, SPR, SPRR1B, SPTA1, SPTY2D1, SQLE, SQSTM1, SRC, SRCAP, SRD5A1, SREBF1, SREBF2, SRF, SRPX2, SRSF1, SRSF2, SRSF3, SRY, SSC4D, SSPN, SSRP1,
SSTR2, ST6GAL2, ST8SIA2, STAG2, STAG3, STAR, STARD4, STAT1, STAT2, STAT3, STAT4, STAT5A, STAT5B, STAT6, STING1, STK11, STK17B, STK3, STK39, STK40, STMN1, STOX1, STS, STUB1, SUB1,
SUFU, SUGT1, SULT1A1, SULT1C2, SULT1C3, SULT1E1, SUMO1, SUMO2, SUMO3, SUPT16H, SUPT20H, SUPT3H, SUPT5H, SUPT6H, SUV39H1, SUZ12, SYK, SYNJ2, SYP, SYTL2, TAC3, TAC4, TACR1, TACSTD2, TADA3,
TAF1, TAF12, TAF15, TAF1C, TAF3, TAF4, TAF4B, TAF5L, TAF6L, TAF7, TAF9, TAFAZZIN, TAL1, TAP1, TAPBP, TARDBP, TATDN2, TBC1D3, TBC1D3F, TBK1, TBL1XR1, TBP, TBPL1, TBX1, TBX19,
TBX2, TBX21, TBX3, TBX5, TBXA2R, TCEA1, TCEA2, TCERG1, TCF12, TCF15, TCF21, TCF23, TCF3, TCF4, TCF7, TCF7L2, TCFL5, TCHH, TCIRG1, TCL1A, TCN2, TCOF1, TDG, TDP1, TDP2,
TDRD3, TEAD1, TEAD3, TEAD4, TEFM, TENM1, TENM2, TERC, TERT, TET1, TET2, TEX19, TF, TFAM, TFAP2A, TFAP2B, TFAP2C, TFAP2D, TFAP4, TFB1M, TFB2M, TFCP2, TFCP2L1, TFDP1, TFE3,
TFEB, TFF1, TFF2, TFPI2, TGFA, TGFB1, TGFB1I1, TGFB2, TGFB3, TGFBR1, TGFBR2, TGFBR3, TGM1, TGM2, TGM3, TGM4, TH, THAP1, THAP11, THAP5, THAP7, THBD, THBS1, THOC1, THOC2,
THOC3, THOC5, THPO, THRA, THRB, TIA1, TIAM1, TICAM1, TIMELESS, TIMP1, TIMP2, TIMP3, TIRAP, TJP1, TJP2, TK1, TKT, TLE1, TLE3, TLE5, TLL1, TLR2, TLR3, TLR4, TLR5,
TLR6, TLR7, TLR8, TLR9, TLX1, TLX2, TMEM18, TMEM258, TMEM8B, TMPO, TMPRSS2, TMPRSS4, TMSB4X, TNC, TNF, TNFAIP2, TNFAIP3, TNFAIP8, TNFRSF10A, TNFRSF10B, TNFRSF10C, TNFRSF10D, TNFRSF11A, TNFRSF13C, TNFRSF17,
TNFRSF1A, TNFRSF4, TNFRSF6B, TNFRSF8, TNFSF10, TNFSF11, TNFSF13, TNIP1, TNIP2, TNIP3, TNP1, TOMM34, TOP1, TOP2A, TOP2B, TOP3B, TOPBP1, TOR1A, TOX3, TP53, TP53BP2, TP53INP1, TP63, TP73, TPD52,
TPH2, TPK1, TPM1, TPMT, TPT1, TRA, TRAF3, TRAF6, TRAF7, TRAP1, TRAPPC2, TRAPPC2B, TREX1, TRH, TRIAP1, TRIB1, TRIB3, TRIM21, TRIM22, TRIM24, TRIM25, TRIM27, TRIM28, TRIM32, TRIM33,
TRIM5, TRIM56, TRIM63, TRIM68, TRIM8, TRIP6, TRPC3, TRPC5, TRPC6, TRPM3, TRPS1, TRPV1, TRPV6, TRRAP, TSC2, TSC22D1, TSC22D3, TSG101, TSPY1, TSPYL2, TTBK2, TTC23, TTF2, TUB, TUSC1,
TWIST1, TWNK, TXK, TXLNG, TXN, TXN2, TXNIP, TXNL1, TXNRD1, TYK2, TYMP, TYR, TYRP1, U2AF1L4, U2AF2, UBAC1, UBC, UBD, UBE2I, UBE3A, UBE3C, UBR5, UBTF, UCP1, UCP2,
UCP3, UFM1, UGT1A1, UGT1A9, UGT2B7, UHRF1, ULBP1, ULBP2, ULK1, UMOD, UNC5CL, UNG, UPF1, UPP1, USF1, USF2, USP15, USP21, USP22, USP24, USP42, USP48, USP6, USP7, USPL1,
UTP20, UTRN, UTS2, VAMP3, VASP, VAV1, VBP1, VCAM1, VCL, VCP, VDR, VEGFA, VEGFC, VEGFD, VENTX, VGLL4, VHL, VIPR1, VPS53, VRK1, VSNL1, VTRNA1-1, VTRNA1-2, VWF, WAS,
WASL, WBP2, WDR11, WDR77, WFS1, WIF1, WIPI1, WNK1, WNT1, WNT2, WNT2B, WNT3A, WNT5A, WRN, WT1, WTAP, WWC1, WWOX, WWTR1, XAB2, XAF1, XAGE1B, XBP1, XDH, XIAP,
XPA, XPC, XPO1, XPO5, XRCC5, XRCC6, XRN2, XYLT1, XYLT2, YAF2, YAP1, YARS1, YBX1, YBX2, YBX3, YES1, YTHDC2, YWHAQ, YWHAZ, YY1, ZAR1L, ZBED1, ZBP1, ZBTB1, ZBTB16,
ZBTB17, ZBTB2, ZBTB32, ZBTB33, ZBTB38, ZBTB48, ZBTB5, ZBTB7A, ZBTB7B, ZBTB8A, ZEB1, ZEB2, ZFAND2A, ZFHX3, ZFP36, ZFP42, ZFP57, ZFP82, ZFPM1, ZFPM2, ZGPAT, ZIC1, ZIC2, ZIC3, ZMIZ1,
ZMIZ2, ZMYND11, ZNF136, ZNF143, ZNF148, ZNF160, ZNF217, ZNF224, ZNF230, ZNF24, ZNF274, ZNF3, ZNF322, ZNF350, ZNF354C, ZNF366, ZNF384, ZNF395, ZNF418, ZNF436, ZNF449, ZNF451, ZNF469, ZNF638, ZNF689,
ZNF692, ZNF711, ZPR1, ZSCAN16, ZXDA, ZXDC
